Organism: Canis lupus familiaris
Source: Gene Ontology annotations
Aspect: biological process
Evidence codes: IEA electronic annotation

Genes annotated directly (1):
- SLC25A26 (solute carrier family 25 member 26): involved in, IEA

GO term: S-adenosyl-L-methionine transport
The directed movement of S-adenosylmethionine, S-(5'-adenosyl)-L-methionine, an important intermediate in one-carbon metabolism, into, out of or within a cell, or between cells, by means of some agent such as a transporter or pore.
Identifier: GO:0015805
Synonyms: S-adenosyl methionine transport; S-adenosylmethionine transport; SAM transport
Parent terms: is a sulfur compound transport
Child terms with annotated genes: S-adenosyl-L-methionine transmembrane transport (1)
